Organism: Mus musculus
Source: miEAA, miRWalk GO mature

microRNAs (3):
- mmu-miR-340-5p
- mmu-miR-34b-5p
- mmu-miR-425-5p

microRNA set: GO0006102 isocitrate metabolic process
